SP in dorsomedial frontal cortex
Homo sapiens, Harmonizome dataset Allen Brain Atlas Prenatal Human Brain Tissue Gene Expression Profiles

Set type: tissue
Association: gene-tissue associations by differential expression of gene across tissues
Measurement: gene expression by microarray

High expression (1641):
CBLC, KRTAP5-4, LY6D, ZNF846, ZNF843, ARL17A, ZNF354B, ZNF341, AKAP7, CLRN2, ZNF687, RETNLB, ZNF324, OR2T12, LOC100133131, OR4A47, C19orf25, ACCSL, NRAP, ZNF251, MAP3K14, DPP4, KRTAP4-12, HSPB6, MAPK14,
RPL3L, HRH2, AMN, SMIM11, LOC440173, ARHGEF28, ANKRD2, DYRK1B, PCDHGA7, PBOV1, FCER2, LOC440180, PNPLA7, ZFAND3, YPEL2, LMX1A, PAPPA2, RND1, ZNF548, FLJ36848, GPR75, LOC100132147, FOXI1, NRCAM, HOXC5,
LTB4R2, LIME1, GRIK3, ZNF486, PLEKHA5, KRTAP4-11, GJB3, WNT9B, LOC100132977, COMMD2, EVPL, CYP4F8, ZNF354A, CARMIL1, GIPR, FAM184A, ATF6B, TBX21, ADAMDEC1, ZNF668, DUBR, ARG1, LOC729887, UQCC4, HCRTR2,
PHOSPHO1, ADPRHL1, FGF10, FSIP2, SHLD2, UPK3A, ZNF546, KIR2DL1, INIP, MIEF2, CTRC, ZNF436-AS1, MAPK8IP3, OR5M8, SLC6A5, DPH7, MEF2D, ATG4A, YIPF2, SRP14P1, LAGE3P1, HCAR2, AANAT, NCAPG, NPFFR1,
GPR119, ADGRF1, LYG1, GPR12, WASH7P, PDP1, ASB4, DLG1, TNF, ZNF550, ZFPM1, ASTN2, UBOX5, CYP2D7, THTPA, PIBF1, IL17F, MRPL54, DPPA5, SOWAHB, RASD2, CILK1, NPC1, ASB16, CISH,
CLEC12A, ADAMTS14, MYL4, ZNF566, FMN2, WFDC10A, ATP4B, TMEM74, ZBTB24, MMP1, HELQ, HINFP, MOS, SATB1, ZNF132, DEFB123, RPL26L1, MOGAT3, STEAP4, WBP2, ZNF416, SIGLEC6, LOC100132249, TTC39C, CEP76,
SNX20, ZNF844, JRKL, TBC1D3P5, TAS2R20, ALDH3A1, GZMM, SPRY4, ZNF781, FAM157A, MARCHF3, CTSF, TBC1D17, CTTNBP2, CPLANE1, TARM1, ABCA2, RFX1, CHTF8, BORCS8-MEF2B, STARD5, OR3A3, NDUFB11, SHOX, SPATA32,
CNNM4, CACNA1I, CRLF2, SOFU1, ADGRF3, PPP1R15B, SNAI1, OR10J3, ZNF385D, C16orf90, IRF2BPL, ZNF114, CYB5D1, LINC00632, ZMYND15, INSL4, FAM117B, KLHL33, ZNF571, NR2C2AP, OR11H12, LOC93622, DIMT1, ADRB3, MOGS,
ICAM4, ACKR5, AADACL3, LGALS9B, PJVK, ZNF707, PSTPIP2, KCNN2, RIC1, KRTAP20-2, OSBPL3, PTPRCAP, AFDN-DT, LOC730183, SLC23A3, ANKRD33B, OR6T1, C11orf42, SNX29P2, IQCF5, ZNF610, DOK2, RGSL1, LBX2-AS1, HTR1A,
KLK3, LOC389199, ZNF879, CPVL, CIB3, UPF2, CYP26A1, F7, C4BPA, PIK3CG, CABP4, TNFRSF6B, G6PC2, ATAD3C, ZNF529, DEFB132, LOC283683, ZNF596, RNASE7, LOC388692, LOC284926, LOC100288560, SLC35G5, GCSAM, SF3A2,
TP53TG5, SLC26A1, MRPL30, GNRH2, MINK1, TMEM177, DCAF17, CLIC3, TMEM178A, RIOX1, TBATA, CHPT1, CACFD1, REN, HIPK4, SUPT7L, RPL17P50, TMEM214, REG3G, RSPH6A, TAAR8, NFAM1, LOC441455, KRTAP4-1, EIF5AL1,
HERPUD2, CD300LB, FAM171B, IGF2BP2, OR1S2, TLE4, SLC18A1, GPAT2, ZNF202, LACC1, SEZ6, DUSP15, DFFB, TOLLIP, CCDC91, RNF207, STYX, KAZN, ADM2, LOC100289290, TNFSF14, PRR34, SMIM1, LIPN, OR56A5,
VNN2, EBI3, PFN4, USP6NL, TRMT9B, PRAMEF7, FIGLA, PUS3, COL27A1, USP17L25, ANKRD36C, ZNF703, HMX3, UTS2R, PIK3C2B, CDKL3, ARHGEF25, KIR2DL4, SEMG2, PPP1R12A, OR14A16, KRTAP5-8, ARSH, LCE1E, DOCK4,
GPR37, TMEM86A, LCE1F, GGN, LOC100128364, MCAT, COBL, ADAM7, FEM1C, MRPL42P5, IFITM5, LOC100289143, TMEM278, IL27, GAL3ST3, VENTX, WBP2NL, HLA-DOB, PDE1A, TIMM10B, CHML, ZNF263, SCUBE1, TCEAL1, NOXA1,
HMHB1, C2CD4A, SEBOX, PRAMEF12, PAX7, MAFF, NAT16, PIK3C2G, RBM44, HCRTR1, SCGB2A2, LRRC30, SLFN13, F2, ILF3-DT, ACKR2, SPATA2L, ABHD10, LOC646513, RSBN1L, ZNF138, NFKBID, RAD50, TAP2, CCDC70,
LINC00475, CIBAR1P2, OR10H5, LBX1, ADM5, SFXN4, A4GNT, PRICKLE2, RPL17, RBPJL, SLC2A14, ABCA8, IFNL3, PTGS2, GRB7, GRM2, LOC100132319, CCDC163, CACNA1A, GDNF, TNFSF13, CCDC102B, FRMPD4, GATA5, LOC100129852,
ZNF836, LCN8, TTL, PMPCB, MIR124-1HG, GALNT14, SPHK2, ANKRD40CL, HAAO, TMEM150B, CCR9, MYOD1, NAF1, GALR3, JCHAIN, ZNF692, NPBWR2, CABP2, CAVIN4, MRGPRD, DAP, SRRM5, ZFP41, ITLN2, GDF5,
GPR156, ZCCHC7, PDE6G, ZFR2, IGHG2, ZNF805, PLCL2, OR6M1, OR51S1, TSPAN10, OPRM1, CST7, GPR150, TEX11, ZNF362, MUC2, OR1F2P, CASKIN1, NAXD, GJA5, ICOSLG, COL12A1, SAXO1, CYP2D6, EVX1,
XRCC3, CASKIN2, DEFB129, OR10A5, DPY19L2P3, DGAT1, ST18, KIAA0087, TOMM7, MARCHF10, SOHLH2, NHERF2, LOC729173, DEFB119, KRTAP9-8, HIGD2B, SCRT1, CCSAP, OR6Y1, OR1J4, RTN4RL2, OPTC, ADIPOQ, CYP2W1, PACSIN2,
OR2B11, RPS9, LOC100288233, AGBL3, KRTAP2-1, PRR21, KRT79, SCGB3A1, OR4A15, CARD10, TRMT61A, LINC02877, WASF1, LMO7, TMEM74B, EXOC6, KRTAP4-3, ATG2A, PDE4C, RPL13AP3, TM4SF4, FRMPD3, ZDHHC19, CR1, SIGLEC17P,
RBPJ, ZFPM2, IYD, PMS2P9, PDIA2, PAX5, SEMA4G, CFHR1, CHAT, SLC16A8, OR10K1, MCTP1, TMPRSS4, LRRC3C, TINAGL1, ZNF625, CACNG4, TAAR5, TPRX1, TMEM40, SAA4, OR7C2, SEMG1, CDAN1, XYLB,
PLA2G15, HSDL2-AS1, ZNF615, USPL1, THPO, LOC100288908, UPB1, NOL6, LINC01126, TGIF2LY, ALOX12P2, KCNG1, KCNG3, C2orf81, PIP5K1P1, TMPRSS11E, DGCR8, INO80D, PDGFC, CASZ1, LYLDT1, PITX3, ZNF296, LINC01114, EPS8L3,
POLG2, ARIH2OS, SYNGR2, ZNF835, MATN4, FAT2, OTUD7B, ISLR, C6orf58, COL11A2, RPUSD1, CD27-AS1, LINC00663, FAM120AOS, PHOX2A, EEF1A1, CFAP100, SAA1, SLC29A2, HSPA12A, PRSS21, LINC00242, MLH3, KIR2DS4, C9orf57,
FOXI2, TLX1, PON1, ZNF444, TRABD, MUCL1, SYDE1, SEPTIN7P2, LINC00847, SLC39A14, DYRK1A, GLCE, GPT, EOLA1-DT, TCL6, SSU72L6, HTR2B, MAGEC1, MAFK, SULT1C3, UBE2DNL, CYP2B6, SCGB1C1, ADAT2, OR8U1,
TRIM4, CFAP57, LINC01312, ING4, KLHL11, SPATA46, TMEM89, CPLX1, ACP7, PHC1, MANSC4, KLK14, TAS2R1, NUAK1, ABCC2, PCDHGC3, KRTAP13-4, CCR5, KRT28, GARIN1A, SPANXB1, GRIN2D, WDR97, C8orf34, PROKR1,
PRR35, VCY, KRABD4, FSTL3, ALKBH7, CASQ2, CNIH3, FBXO34, PHKA2, USP32P2, KCNE1, PPP1R11, HOXB9, AMER3, KCNQ1OT1, ZNF252P, AQP4-AS1, GCM1, STT3B, OR10V1, TSHR, INSYN2B, PPP1R1B, TBC1D29P, SERTM1,
TTTY13, DEFB118, EFNA5, MAS1L, CCNL2, OR9G9, ASB16-AS1, ZNF177, VLDLR-AS1, ZNF705D, C1orf210, NR4A2, ABCA7, SYCP3, RAPSN, ZNF496, SLC17A3, LOC100272216, ALOXE3, OR8S1, CDX4, POLR1B, TAS2R31, ARSK, SLITRK1,
OR51T1, SERPINA4, RBSN, MIR205HG, LCE2A, ZNF674, LOC646719, IFI35, TCL1B, IQCB1, TUBA1B, CHRNB1, ATP4A, TMEM72, GGT3P, KRTAP12-3, SLC22A7, DCAF8L2, DNASE1L3, MAPKAPK5-AS1, STX17-AS1, NOX5, LNX2, ARHGAP44, ANKRD33,
KCNT1, TNFRSF8, MYSM1, ZNF304, NUP42, SPDYC, TMEM95, KRTAP5-7, ARL17B, HS3ST4, C17orf107, CNFN, PNPLA1, PELI1, TCHH, TPTE2P1, FNDC11, RDH14, NPY4R, MSGN1, DKFZP586I1420, DAZL, PDE3A, SEC31B, ZACN,
PRH1, FAM138F, KRT32, HAS3, ZNF585B, RPL10, MAFA, KCTD12, STX7, HNF1B, OR1E1, PFN3, CD1B, WFDC8, HES7, IL36RN, OPHN1, TAF7, CT47A3, HOXB7, ACTL7B, KLRG1, TYSND1, ZNF705A, SLC22A12,
KCNE2, ADAMTS8, MRPS28, EGLN1, CEACAM19, SPATA31D3, YAE1, USP30-AS1, PCDHGB3, FKBP8, PLBD2, LINC00839, GRM4, CNTNAP3P2, RPL7, BAD, ZNF780A, ZNF433, GPR82, DSCC1, INS, HDGFL1, TEX44, SLC22A31, DCST2,
FBXW7, SLC34A3, KRTAP4-5, MRPS35, MSH4, ZNF431, FAM163A, TEX10, FRAT1, DHRS9, NME3, MAP10, FLJ38379, SLX9P1, OR6V1, MLIP, LINGO4, ASMTL-AS1, KLK9, UTS2, HAO1, TMEM253, ST6GALNAC3, NR1H4, CELA2B,
MACROD2, IL17RE, CBY2, SAMD10, NELFA, NUTM2F, DNM2, RTN4R, HERC3, SBK2, ALDH3B1, LINC02913, GSTM2, LOC100128843, MYL2, CIDEA, TUBE1, GP6, PIERCE2, OR5I1, GPR84, FOXR1, ZNF826P, MEDAG, ZNF436,
EPM2A, EFR3A, TYW5, MGC34800, RPAP2, CILP2, TUBGCP6, ANXA2R, KANK2, SFN, PLA2G12B, DNAJB5, FLJ25758, OR5M9, KCNK9, ACTA1, OR4D10, PILRB, RPL13P5, LOC100131943, PROP1, ALS2CL, BAALC-AS2, OMP, USP43,
SRRM3, SPINK7, HDHD5-AS1, NPAS1, UCP3, HYMAI, LILRP2, PLEKHG7, BEST4, WASF3, SLC36A3, ZNF222, ZNF547, IL25, HOXD11, LOC90246, ZBTB20-AS1, SP7, CAPZA3, CDH24, HOXD9, GPR45, LOC401805, C19orf67, GALNT5,
OR1L3, ACTL9, LOC391322, DSEL, ZNF793, PRB4, MPC2, RSAD1, GPR152, UGT3A1, POLR1A, DMAC1, VWA7, TMEM143, TTTY21, FABP6, APOA4, AZU1, MAB21L2, KRTAP5-10, FBXO24, LOC100131289, ADAM6, SLC24A5, CCDC158,
MZF1, TRAPPC2B, TAS2R50, SLC45A2, P2RX2, MIGA2, ZBTB22, AGGF1, UGT2A3, KCNK4, CALM2, ADCY10, PAEP, NMRK2, OR10J5, ZNF133, RPSA, OR10H4, ITGB7, KCNA1, SPACA1, RNPS1, CSN1S2AP, KRT1, ZNF274,
C20orf144, ACR, GOLGA2P7, ITPK1, FEM1B, GNG13, C14orf93, SERPINA3, KISS1, TLX3, DEFB103B, FOXD4, SIGLEC1, GPR22, OR51F1, TOX, KRTAP19-2, CHMP5, DMWD, GTF2H1, CCL22, ARMCX5, LOC390760, LARP1BP1, OLMALINC,
C20orf141, OR7A17, MRPS33, LOC441454, HSH2D, SPATA42, PRAME, MYRF-AS1, CD3E, HPD, ALPP, ZNF876P, MRPS18A, CRYM, GH2, SPATA31F3, GFRA4, UBTFL1, HMGB4, H3C12, DUSP21, NPSR1, CORIN, RANBP17, ZNF518A,
PXMP4, SNAI2, YBEY, HIPK1, CIMAP1D, WNT3A, OR2S2, ESR2, ADAMTSL4-AS1, ASTL, COL15A1, OSCAR, CLPSL1, ABCG8, KIAA1958, SCG3, ZBTB49, KRTAP9-2, CAPN11, MYO15B, ZNF700, TBKBP1, FAM181B, BBS5, KCNAB2,
SSX3, SLC25A47, FAM25C, GADL1, CCR2, HELZ2, MMP7, CLEC4M, XKR8, SOCS2, IFT20, TRIM15, GEMIN8P4, SOX18, POM121C, PLEKHN1, PYY2, SOBP, TAOK2, NDUFB4, SCN3A, FAP, ZNF99, SLC17A4, CTAG1B,
VPREB3, SLC6A3, OR10G2, FBXL19-AS1, TNFSF13B, RAET1K, LRRC75A, ZMYM6, MYH13, ZBED8L, LCE6A, ANO7, KRT78, RASGEF1B, NGF, NPBWR1, C8orf74, LOC100287590, FAM223A, P2RY10, ZBTB11, MPP4, NUDT13, SKIDA1, RPL34,
KRTAP10-3, APOA1, OR9G1, OPRD1, TSHZ3, DDX46, HMGXB4, FGF18, TXNIP, MED19, MYOG, GNB3, ABTB1, DPF3, GIGYF1, MUC4, PDZD2, PAX1, HTR3D, SOX15, PRICKLE4, LINC00602, MFSD6L, STAG3L1, PLA2G2C,
FLJ34521, SIRPD, HBE1, SLC5A5, BPIFA3, PARP10, SUSD6, ZNF70, ZNF195, ZNF567, SEMA3C, CDX1, ZNRF2, ZNF777, CDC50B, ZSCAN31, MAN1B1-DT, FAM215A, MARF1, KLF17, LOC155060, SCGB1A1, NLRP9, CTRB2, SPAST,
RPL26, LOC645752, GPR25, LINC01089, HAND1, FSCB, CDR1, PI3, RPS4X, DNAJC5G, SPSB1, NDST2, NHSL3, YWHAH-AS1, MCF2L-AS1, LIMD2, CASS4, ARTN, LOC401131, ZNF283, CLDN19, MAL, VPS72, TMEM181, ATXN7,
DUSP8P1, RNASE13, OLAH, ADARB2-AS1, MYL11, CACNB4, S1PR3, EGFEM1P, RRH, RPL19, CLINT1, OR6K6, SCD5, TTC33, FZD9, FRG2, LRRC4, HTRA4, RNF216P1, GSPT2, MAGEA2, NOS3, KPRP, SUN1, DUSP9,
NUDT17, BRINP2, SYS1, AGAP4, URAD, ZNF300, ATP8B2, CYP11B1, CTRL, UBAC1, FAM90A27P, TMEM174, FBXO30, CSMD2, LCE2D, PSMD14, HJV, DBF4B, TMEM168, SPDYE5, CELSR3, PCDH1, ATP6V0E2, KRT33B, FLJ31715,
MIOX, MYO15A, CARD14, TRGV5, IGHMBP2, RAP2B, PRB3, GPHB5, CNNM1, GABRD, ZNF200, TOP3A, BCDIN3D, FAM201A, YDJC, CTAG2, KRTAP3-1, CCDC86, GOLGA5, SEC31A, OR10C1, CNTFR-AS1, LMF2, ICE2, TMC3,
BCAT1, LINC00545, CCL24, FCAMR, SERPINB7, ENO3, EBPL, ZNF252P-AS1, SMTNL1, LOC79999, ABI3BP, TG, TNNI1, EMC6, GAS8-AS1, LOC100129138, NUMB, KRT34, ATP1A4, UBE2D1, PVRIG, UBASH3B, PERM1, APBA3, RHOB,
WFDC12, CCDC32, TSSK6, JOSD2, KRTAP20-1, RHEX, TRAPPC6B, PSORS1C2, GPR179, ACVR1B, HMGCS2, LRCH4, OR52A1, RWDD2A, TSKU, LOC643797, MIER1, YIPF7, F11, ZSCAN26, EXD3, AFG2B, KLHDC1, ZNF137P, PTMA,
CXCR2P1, DKFZP434A062, C20orf181, SSTR3, LINC00334, ZNF701, LOC644794, CIMIP7, RARG, LOC642131, C20orf204, KCNB2, CABP7, PRICKLE3, KMT2A, USP54, SMR3A, STRN4, LARGE2, RUNX2, FRK, CIDEC, MYO5BP2, SLX9, IKZF2,
ATP5MC1P5, SWSAP1, TIGD3, C11ORF48, OTOF, CLEC10A, TSACC, DRICH1, AMOTL2, DPPA3P2, PRSS8, SIX5, ARHGAP27P1, ZNF213, H3-4, FAM168B, NFKB2, ITIH1, FIMP1, INTS1, LOC439951, CSNK1A1P1, UMOD, LRRC15, DUSP28,
CEACAM1, APCS, HCN2, HNF1A-AS1, LOC729409, SYT8, KBTBD13, EPOR, SLC30A6, PGBDF, LMAN1L, PRDM6, RAB39A, FRG2C, LIMS2, LOC644762, LINC00313, CCDC17, CHST4, DUX4L15, TREML1, LCE3E, PNMT, COL19A1, CNTNAP4,
SULF1, GASK1A, SGTA, KRABD1, POLR3G, ZNF763, MAFIP, LY6G6E, TTC22, AFMID, OR3A1, CES4A, EFCAB12, SLC10A7, CLDN1, GPHA2, LOC100130285, ST6GALNAC4, LINC00342, OR5H1, DBX1, ESCO1, TOMM20L, CYP27B1, SLC17A8,
SENP1, OR2C1, SNRPD2, IFT88, ARHGEF38, OTUD7A, TEX55, CGB2, MAFG-AS1, OR52R1, DDX11L2, LGR5, PCSK4, F9, ZNF616, GDAP1, AARS2, LOC648987, SP3, ZNF365, BCL2L15, NLGN1, KLHDC2, FGF22, RPL9,
ACAD10, LINC01144, ZNF266, OR8H1, OR2T34, ALOX15, CLUHP3, SLC5A1, KRTAP1-3, SPMIP3, CNKSR1, ZNF782, GPR78, SMYD4, GTF2A1, EPHA5-AS1, MAB21L4, CTSD, SLC25A45, ZNF680, C1QA, PRR23B, OR4C15, GPR32, GOLT1B,
RNF222, HNF1A, DANCR, ZNF439, TTC36, OR6W1P, PRRX2, LDAF1, SWT1, PRR5, INTS15, CDC40, KRTAP27-1, TP53I11, COLCA1, DNM1P46, ADGRF2P, ZNF624, TMED7, OR52B4, YJU2B, SLC24A2, NSL1, EXO5, TPT1P13,
ZNF611, RPL21P44, ZMYM5, UBN2, CACNA1B, PPY, MT4, CCNA1, COMMD6, LOC100129434, STAG3, CD8A, SCNM1, USP15, VENTXP1, OR8B8, RPS25, DCDC2B, PTCRA, ELANE, KATNBL1, MIR646HG, LOC650157, PART1, NXPH3,
LINC00482, PNPLA2, MUC12, ZNF800, SHARPIN, WRNIP1, SCP2D1-AS1, CNR2, FLJ37035, MED26, PEX26, MAMSTR, RTP5, KRTAP2-4, ST14, NFASC, KRTAP9-4, IL36G, APOC4, LCN6, SPRY3, ADA2, LINC01278, RAB2B, DLK2,
PCDHB6, TMEM161B, HCN4, RPS10, ICOS, GDPD4, H3Y1, ZNF683, TUBB2B, RPS10P7, COMMD3, NLRC5, OR4A16, INTS4P2, TSLIG2, SPINK4, GARNL3, TCF23, CASP16P, CXCL6, NKX2-3, LINC01002, HMGA2, TMEM71, RB1,
TNK1, SERPINA11, FLJ20712, RNASE2, SPRY2, COMMD5, MYADM, GNB1L, ZC3HC1, SLFN14, LOC100268168, H2AC1, MOSPD3, LINC00315, ADAM8, CD2, SRSF3, NUP43, SIMC1, LINC03040, TXNL4B, FOXB1, GUSB, LOC113230, FHIP2B,
FOXB2, PTPRC, SMIM8, GABRR3, SOAT2, KCNG4, MRPS18C, ITGA10, PCDHA8, OR4D11, SLC35F2, UBE2Q1, IQSEC2, RPL35, VLDLR, LRIT2, BHLHE23, HDAC9, ESM1, RBAK, PI4KAP2, RGPD1, VAV2, HDAC2, TUBA3D,
MYH14, C22orf46P, DUSP29, RNPC3, DTX3, TNFRSF18, NTRK3, SNX18, LHB, MYL9, CYP4F35P, LOC284837, OR10P1, TMSB4XP8, SNORA70, PLA2G5, ZNF630, BBS7, ARHGEF33, PSG9, HDAC10, ZNF814, NKX1-2, SPATA3, AMH,
LOC100128288, P2RY4, PHAF1, RABEP2, ADTRP, LOC100287015, TMEM138, TOM1, KRTAP21-1, ARID3C, CNGB1, TNR, EHF, SSTR4, TET1, CYP2A13, TTC16, THOC1, SUPT3H, ESRP2, NRG2, PRF1, CEP126, VWA3A, IGLON5,
LINC00307, SMCHD1, DRC12, ANKAR, KCNV2, WDR43, TMEM191B, CACNA1S, DDX4, GNRHR, ORMDL1, RASL11B, OR4P4, LYRM7, ZKSCAN4, BAG4, MGC12916, MAMDC4, KRT23, SLU7, RANBP6, CTDSPL2, HIC2, TERT, COX4I2,
LEMD3, ZBTB48, ZNF264, TRPC1, MRPS11, PGLYRP1, OXLD1, ADPRM, KLHDC10, WFDC10B, FOXI3, LYPD4, VSIG10L, CRACR2B, SCGB2B2, KRTAP10-9
